Gene list: Vaccinia Virus Infection
Species: Homo sapiens
Database: Harmonizome dataset DisGeNET Gene-Disease Associations
Link: https://www.disgenet.org/browser/0/1/0/C0857841
Set type: disease
Association: gene-disease associations curated from genetic association studies
Measurement: genetic association by data aggregation from genome-wide association and other genetic association studies

Genes (24):
B3GNT3 BCL2 CYB5R3 DICER1 DUSP1 EXT1 HMOX1 IFNB1 IFNG IL17A IL23A ISG15 MCL1 MPRIP MYD88 RALBP1 RIPK1 RIPK3 SFTPD TLR2 TM9SF2 TMED10 UQCRFS1 ZCCHC3
